# hyperosmotic response

Organism: Bos taurus
Source: Gene Ontology annotations
Aspect: biological process
Evidence codes: IBA biological aspect of ancestor

Any process that results in a change in state or activity of a cell or an organism (in terms of movement, secretion, enzyme production, gene expression, etc.) as a result of detection of, or exposure to, a hyperosmotic environment, i.e. an environment with a higher concentration of solutes than the organism or cell.

Genes annotated directly (1):
- AQP1 (aquaporin 1): involved in, IBA

Further genes annotated to more specific terms (7):
- A0AAA9TJD5
- A0AAF6YHR7
- EPO (erythropoietin)
- IGF1 (insulin like growth factor 1)
- OXSR1 (oxidative stress responsive kinase 1)
- WNK1 (WNK lysine deficient protein kinase 1)
- WNK3 (WNK lysine deficient protein kinase 3)

Identifier: GO:0006972
Synonyms: HOG response; hypertonic response; response to hypertonicity
Parent terms: is a response to osmotic stress
Child terms with annotated genes: hyperosmotic salinity response (1); cellular hyperosmotic response (7)
